Organism: Mus musculus
Source: MSigDB 2026.2.Mm, GO biological process

Members (169):
Abl1, Ada, Arpp21, Bcl10, Bcl2a1d, Braf, Btk, Btn1a1, Btn2a2, Btnl1, Btnl10, Btnl12, Btnl2, Btnl4, Btnl6, Btnl9, Btrc, Cacnb3, Cacnb4, Card11, Carmil2, Cbl, Cblb, Ccr7, Cd160,
Cd226, Cd247, Cd274, Cd276, Cd28, Cd2ap, Cd300a, Cd3d, Cd3e, Cd3g, Cd4, Cd53, Cd80, Cd81, Cd86, Cd8a, Ceacam1, Clec2d, Clec2e, Clec2f, Clec2g, Clec2h, Clec2i, Crkl, Csk,
Ctla4, Cyld, Cyrib, Dennd1b, Dgkz, Dusp22, Dusp3, Eif2b1, Eif2b2, Eif2b3, Eif2b4, Eif2b5, Elf1, Ermap, Ezr, Fcer1g, Fcho1, Fgl1, Fosl2, Foxp3, Fyb1, Fyb2, Fyn, Gata3, Hras,
Icosl, Ifng, Ikbkg, Itk, Itpripl1, Kcnn4, Khdrbs1, Lag3, Laptm5, Lat, Lck, Lcp2, Lgals3, Lime1, Lipa, Malt1, Mapk1, Mog, Nck1, Nectin2, Nfkbid, Nfkbiz, Nras, Pawr, Pdcd1,
Pdcd1lg2, Pde4b, Pde4d, Phpt1, Plcg1, Plcg2, Pram1, Prkd2, Prnp, Psen1, Psen2, Ptpn11, Ptpn2, Ptpn22, Ptpn6, Ptprc, Ptprj, Pvrig, Rab29, Rbck1, Rc3h1, Rc3h2, Rela, Rftn1, Ripk2,
Rnf31, Rps3, Sh2d1a, Shb, Siva1, Skap1, Skint1, Skint10, Skint11, Skint2, Skint3, Skint4, Skint5, Skint6, Skint7, Skint8, Skint9, Sla2, Slc39a6, Sppl3, Stk11, Stoml2, Taok3, Tec, Tespa1,
Themis, Themis2, Themis3, Thy1, Tnfrsf21, Traf6, Trat1, Txk, Ubash3a, Ube2n, Ubr2, Usp12, Usp46, Usp9x, Vtcn1, Wnk1, Zap70, Zc3h12a, Zfp683

Gene list: GOBP_T_CELL_RECEPTOR_SIGNALING_PATHWAY
T cell receptor signaling pathway
Exact source: GO:0050852
